Organism: Homo sapiens
Source: Human Reference Atlas ASCT+B tables
Organ: lymph node
References: Komohara Y, Ohnishi K, Takeya M. Possible functions of CD169-positive sinus macrophages in lymph nodes in anti-tumor immune responses. Cancer Sci. 2017 Mar;1083:290-295. https://doi.org/10.1111/cas.13137. Epub 2017 Mar 7. PMID: 28002629; PMCID: PMC5378284.; https://doi.org/10.1111/cas.13137

Gene markers (4):
ITGAX, CD4, CD14, HLA-DRA

Protein markers (4):
CD11b+, CD169+, CD68+, SPARC+

Cell type: Tingible Body Macrophage, lymph node
Located in: Light Zone
